Organism: Homo sapiens
Source: ChEA3, ARCHS4 co-expression library
Content: the 300 genes whose expression follows the factor's most closely across public RNA-seq samples

Co-expressed genes (300):
MIF, MRPL41, COPE, KCNH3, TBCB, NOSIP, PFN1, AURKAIP1, TUBB4BP5, LSM7, NDUFB11, GADD45GIP1, CTXN1, PRKAR1B, MCRIP1, RPS15, LSM4, AP2S1, CEND1, NDUFB8, APBB1, RUNDC3A, MRPL12, RAB3A, PPP1CA,
CHCHD2, LAGE3, MZT2B, STMN3, TMEM160, HSPBP1, NAA38, ADRM1, CFL1, MRPS34, RPS19BP1, SCAND1, TRAPPC5, WDR18, NDUFA11, TMEM59L, NDUFB10, BAD, TOLLIP, SNCB, ARL6IP4, CA11, SYP, NUDC, CCDC124,
NUBP2, VAMP2, GUK1, POLR2E, BRSK1, FXYD7, SNRPB, DNPH1, BRINP2, UQCR11, GABRA1, UBE2I, MAPK8IP2, TRBV10-3, COX5A, OTUB1, SLC17A7, ARHGDIG, REEP2, SMARCB1, MZT2A, KLHDC3, SP1, RTL8C, SYN1,
ATP6V0E2, DGCR6L, CALM1, MRPL28, CPLX1, PRELID1, HSD17B10, BABAM1, SIVA1, LRTM2, CDK5R2, RBM42, SYNGR1, DOC2A, DCTN3, SF3B5, CIAO2B, MYDGF, LINGO1, IQGAP1, STUB1, GDI1, TM9SF3, CALM3, CYC1,
NHP2, TRIP12, FAIM2, SSNA1, MRPL23, PDXP, ATP6V0C, DIRAS1, ATP5MC1, TFPT, COX6B1, PTBP3, MAP1LC3A, CD320, ARL2, JOSD2, PHYHIP, PNMA8B, PSMD8, MRPL38, SV2A, POP7, PFDN2, RAB11B, PSD,
CLIP3, NRGN, TIMM17B, IPO7, DRAP1, CNPY2, LY6H, NUFIP2, RUVBL2, EMC6, ABHD8, SULT4A1, KCNJ9, B4GAT1, NDRG4, SCAMP5, CD2AP, TIMM13, OLFM1, COX8A, TRAPPC6A, PALM, RBFOX3, PMF1, INGX,
HINT2, FAM120A, RAB6B, PACSIN1, TSPO, IDH2, EDF1, DNM1, CNIH2, NCDN, APLP1, MRPS26, MAPRE3, JPH4, TECR, NDUFS8, HAGH, TMEM147, CLPP, ZC3H11A, OAZ1, MAPK8IP1, UBR5, RPS27P23, GRIN1,
STK32C, NAPA, RIMS3, UQCRFS1P1, H3P6, PMVK, JPH3, PRKCG, CDK2AP2, CAMK2A, PDZD4, TGFBR3L, ROMO1, B3GAT3, MRPL55, BRSK2, CUTA, ALKBH7, NDUFA13, AIP, JTB, FNDC3B, RNASEH2C, MRPL52, NDUFS3,
STXBP1, GPX4, SLC25A11, EIF4B, MRPL4, NDUFV1, CAMK2B, AP1M1, PSMD4, RPUSD3, NT5C, ATP1A3, TUSC2, SLC8A2, NDUFAF3, YIF1B, PEX16, SNPH, RPL35P2, FAAP20, CPLX2, DTYMK, GABRD, RPL38, CTNND1,
ACOT7, TTC9B, EIF3G, XPO1, PSMA7, POLD2, MAP1S, PRRT2, RPH3A, EIF3A, FBXO2, LMAN1, LYNX1, EIF4EBP1, SYNGR3, MED13L, UBL5, USO1, PRAF2, PSMC3, STX1B, SLC12A5, MAPK11, PPFIA3, KIF5A,
NRXN2, CANX, RPS6KB2, MLST8, MVB12A, PDS5A, RNF126, PSMB10, ZNF771, ASPNAT, KNDC1, BOLA2B, KCNJ4, FLYWCH2, KCNQ2, PPP4C, NTHL1, DDA1, ZNF444, CHRM1, KIF1A, HPCAL4, PHPT1, SLC39A3, MLF2,
ARF5, HCFC1R1, ELAVL3, SPSB3, RYK, LRPAP1, TMSB4X, C1QBP, CLIC1, IMP3, ERBIN, UCHL1, SGTA, ASPHD1, SLX1A, TPPP, PEBP1, USP34, SH3BGRL3, SEPTIN5, CALY, LGI3, LRRC4B, SCN2B, POLR2I

Transcription factor: PIN1 (peptidylprolyl cis/trans isomerase, NIMA-interacting 1)
